Organism: Staphylococcus aureus USA300
Source: iModulonDB, dataset staph_precise165
Method: independent component analysis of an RNA expression compendium
Expression variance explained: 0.62%

Member genes:
- USA300HOU_RS00900: hypothetical protein
- USA300HOU_RS15715
- veG (USA300HOU_RS02525): hypothetical protein [Function unknown]
- USA300HOU_RS04870: hypothetical protein
- USA300HOU_RS05115: putative holin-like toxin
- rpmB (USA300HOU_RS06150): 50S ribosomal protein L28 [Translation, ribosomal structure and biogenesis]
- acpP (USA300HOU_RS06195): acyl carrier protein [Lipid transport and metabolism]
- rpmG (USA300HOU_RS06790): 50S ribosomal protein L33 [Translation, ribosomal structure and biogenesis]
- cspA (USA300HOU_RS07140): cold-shock protein CspA [Transcription]
- huP (USA300HOU_RS07535): DNA-binding protein HU [Replication, recombination and repair]
- rpmg2 (USA300HOU_RS08280): 50S ribosomal protein L33 [Translation, ribosomal structure and biogenesis]
- rpsU (USA300HOU_RS08400): 30S ribosomal protein S21 [Translation, ribosomal structure and biogenesis]
- rpsT (USA300HOU_RS08455): 30S ribosomal protein S20 [Translation, ribosomal structure and biogenesis]
- USA300HOU_RS09705: lantibiotic epidermin
- USA300HOU_RS09710: lantibiotic epidermin
- USA300HOU_RS10120: hypothetical protein
- USA300HOU_RS11595: hypothetical protein
- USA300HOU_RS13670: N-acetyltransferase [Function unknown]
- USA300HOU_RS13790: hypothetical protein

iModulon: Uncharacterized-6 iModulon
Function: Uncharacterized
Category: uncharacterized
